# Noonan syndrome 6

Organism: Xenopus tropicalis
Source: Alliance of Genome Resources disease annotations
Evidence codes: IEA electronic annotation

A Noonan syndrome that has material basis in heterozygous mutation in the NRAS gene on chromosome 1p13.

Associated genes (1):
- nras (neuroblastoma RAS viral (v-ras) oncogene homolog): implicated via orthology, IEA based on NRAS (Hsa)

Identifier: DOID:0060584
Synonyms: NS6
Parent terms: is a autosomal dominant disease; is a Noonan syndrome
